# chloride ion homeostasis (GO:0055064)

Organism: Danio rerio
Source: FishEnrichr library GO Biological Process GeneRIF
Set type: genes linked to the term through PubMed papers that mention both

Genes (10):
- atp1a1a.1 (ATPase Na+/K+ transporting subunit alpha 1a, tandem duplicate 1)
- atp1a1a.2 (ATPase Na+/K+ transporting subunit alpha 1a, tandem duplicate 2)
- atp1a1a.5 (ATPase Na+/K+ transporting subunit alpha 1a, tandem duplicate 5)
- clcn2a (chloride voltage-gated channel 2a)
- clcn2b (chloride voltage-gated channel 2b)
- clcn2c (chloride voltage-gated channel 2c)
- slc12a10.2 (solute carrier family 12 member 10, tandem duplicate 2)
- slc26a3.1 (solute carrier family 26 member 3)
- slc26a4 (solute carrier family 26 member 4)
- slc26a6l1 (solute carrier family 26 member 6, like 1)
